metatarsus mesenchyme
Mus musculus, Alliance of Genome Resources curated wild-type expression

Identifier: EMAPA:35568
Parent terms: is a foot mesenchyme; part of hindlimb digit
Aspect: anatomical structure

Genes expressed here (6):
- Chrdl1 (chordin-like 1): (TS23, RNA in situ) PMID:11401399
- Bmp7 (bone morphogenetic protein 7): (TS23, RNA in situ) PMID:7490098
- Col2a1 (collagen, type II, alpha 1): (TS23, RNA in situ) PMID:9119111
- Zfp521 (zinc finger protein 521): (TS23, RNA in situ) PMID:19095088
- Sox9 (SRY (sex determining region Y)-box 9): (TS23, RNA in situ) PMID:9119111
- Bmp5 (bone morphogenetic protein 5): (TS23, RNA in situ) PMID:7490098
